Organism: Homo sapiens
Source: Enrichr library Jensen DISEASES Experimental 2025
Set type: genes associated with a disease
Resource: http://diseases.jensenlab.org/

Genes (1508):
FGD6, TBX1, LACTB2, TPRG1, DEPTOR, ABCF1, EPHX2, SUOX, CYP2B6, NKAIN4, SRMS, QTRT1, RNF5, HAS1, MICOS10, CHDH, TALDO1, TET2, ENGASE, FGFR3, EBPL, ADRB2, P2RX1, MICU3, VWA7,
APOL1, H1-5, PRR16, ME3, RDH14, MSGN1, PGF, CPEB4, RHOBTB3, TRIP11, SENP3, MYPOP, CEP170B, HLA-A, DNAJC11, EGLN2, ADCY1, TIPARP, CCDC9B, DHPS, H2BC12, ACTR2, IL33R, H2AC17, TMEM212,
GPATCH2, SLC25A13, EIF2S2, MACF1, ADAM19, TSPAN13, GJA1, MAPT, KIF13A, LSM5, SAMD3, H2AC4, SLC2A4RG, SAV1, APOC1, FBXL22, MRC2, IRF2BP1, ATP2A3, SCOC, HLA-DQA1, TYRO3, MALSU1, FZD3, FGL1,
ADAMTS19, DLK2, FRAS1, KLF4, LRRC34, TOP3A, H3C15, SNRPF, CLN3, RNPS1, HOMER2, OAZ1, FGF18, ORAI3, DPP9, RELB, GATA5, HERC4, CCHCR1, ACD, CYP2A6, RPP21, PGBD1, GSDMA, NELFE,
RRM2, SPATA9, AGTR2, VEGFC, AFAP1, HLA-DRA, CNGB1, CTTN, APOC4, FBXL19, CHRNA4, CRIP3, TNF, TRIB1, MAFB, H4C3, H4C4, SF3B4, H2AC11, CEPT1, SLC30A10, SPEF1, NUGGC, FAM3C, TCF7L1,
HDAC9, MTMR11, IPO9, OR2B6, SLC17A8, OR14J1, QSER1, MRPS35, ESYT1, RNF11, TAPBPL, GFRA4, BOLA1, RPUSD4, RSPH6A, HBA2, C5orf34, TAS2R5, MRPS6, RD3, PRSS23, EPOP, OR9A4, IL18R1, DXO,
ANKRD33, IFT43, SMG6, CHRNA5, MDC1, NSMCE2, FXR2, PSMB3, NR1D1, PRRC2A, HSPA1B, CLPTM1, ZZEF1, ZBTB48, MTMR9, CCDC117, DGKB, LTBP4, SCUBE2, H2BC9, SRFBP1, LRRC72, ZNF92, PARD3B, POU3F1,
COL6A3, TTC28, PON1, RNF130, TGFBR3, HMCN1, SLMAP, MCM9, BMP4, EHF, AP2A2, BTNL2, SYT13, ADAMTSL3, VEZT, CPA5, SUMF1, RTL10, TNPO1, H2AC15, ANAPC2, FOXC2, KIAA1143, REELD1, SMTN,
ABCA3, PNPLA2, ENKD1, ASB13, EPC1, NEBL, CCDC69, JAG1, CHEK2, IGF2BP3, GPANK1, PROX2, A3GALT2, DNASE1L2, SOX15, STRIP2, HSPA4, CLDN23, SPACA6, ADCY5, SLC22A5, SCARA3, N4BP2L1, COL8A1, PLA2G3,
HOXC13, ALDH2, MYO1G, SV2A, BTN2A1, SLC17A1, TMEM94, GPATCH2L, FPR3, SCNN1A, H2AC21, CFDP1, POMC, MTMR2, NRM, SBF2, HBZ, LINGO3, INPP5B, RFESD, TRIM39, CNTNAP2, LAIR1, MAPK9, HGF,
APRT, TRIM32, LRRC37B, ESF1, PPFIA1, TBCK, L3MBTL3, SRCIN1, NAV1, C11orf98, LRRIQ4, DYDC2, POFUT1, CHRNB4, SEMA3D, MANSC4, CISD3, RAMAC, LTBR, SEC61A2, LIME1, GAL3ST4, IGFBP5, FNDC11, CLIC1,
EYA1, VGLL4, CTAGE1, SLC10A7, SSH2, ARFGAP1, HIC1, SIRAL1, CLPTM1L, DLST, EGFR, NOL9, CALD1, SF3A3, ATL1, CPSF2, TWIST2, FRMD4A, TRIM27, BAG6, BTN1A1, RNF175, PPARGC1B, DTWD1, CACNA2D1,
FARP2, RPLP2, DEPDC7, CHRNB2, COPS2, SIX5, PIP4K2B, AAGAB, PPIE, HDLBP, CTRB2, OR2B2, FLT1, PRDM11, GATD1, BRCA2, HNF1B, CMSS1, ALKBH5, FEZ2, FSTL4, ZNF649, EMP2, POU5F1, RBMS1,
LAIR2, KCNQ2, RUNX3, VAPA, ACVRL1, MSH5, TAF2, WWOX, DENND5A, NPRL3, FKBPL, LY6G6D, ZNF362, KNL1, MUC4, LRRC26, STRA8, NSD2, IRF4, AHCY, PPP1R3A, ERBB3, TBX5, H2BC14, CDKN2A,
TAP1, NR4A2, SEMA3C, ARHGAP31, CDK2AP1, SNRNP48, GJC3, SIVA1, TWIST1, MTA2, ZNF319, PRDM16, PAQR8, BZW2, LCORL, B4GALT4, BMP8A, FPR1, ATP1B2, HEYL, PARD6A, GANAB, TRIM15, APOBR, TMEM129,
NEXN, TOR4A, ELN, STAG3, HLA-DOB, CPA1, CARD11, PCSK6, H3C6, ARHGEF17, ZSCAN12, RBFOX1, MYO15B, ANTXR1, WIPI2, GMEB2, USP47, FTO, MYO15A, TRIM62, PURB, TMCC2, TMEM170A, DNPEP, RAB3C,
MED15, IL17B, MMP24OS, NSRP1, XXYLT1, TRIM26, RAD51, PTK6, MPG, GPX6, ERC1, MYNN, LRRC31, CRPPA, H3C10, H2AC8, LY6G5B, MAP2K4, CDC7, TTBK1, H3C8, KRABD1, H2BC15, POM121L2, NSG2,
NUBP1, IVD, SCARF2, ARHGAP42, RUVBL1, BRAP, PRRT1, SLC6A19, SLC12A4, ATP13A2, FERD3L, H2BC10, SLC6A3, KLHL25, CHST6, TLR2, EIF4A1, TSPAN14, TRIM40, TMEM231, FEZF1, IL5, ZKSCAN3, VARS1, SYNM,
NASP, TTLL11, DCHS2, NUTM2E, IRF2BPL, ZDHHC3, ABCC10, HELZ2, AMH, GNB1L, SLC9A3, HMGN4, FBXL5, ABCB5, DDIT4L, RGS7BP, PEX26, HYKK, RBM33, PSMD3, ATP5PO, H1-2, CC2D2A, NPM1, GALK2,
GPC2, TRIM4, CDC123, FOXF1, SLC22A7, ELFN1, MUC5AC, CHST14, COL20A1, PRSS16, NARS2, CD151, MKRN2OS, ACOXL, ARFRP1, CPQ, COL21A1, DSP, RBMS3, MKRN2, H4C1, MBLAC1, MYDGF, HPCAL4, LRRC28,
CHID1, IER3, ZNF577, ASCC2, BTN3A3, THAP11, TNFRSF19, H2BC3, C1GALT1, CHI3L2, ZNF564, H2AC6, ZBTB38, XKR9, SLC29A4, MECOM, SMIM30, FGF7, ROM1, ADAMTS7, MUC5B, CYFIP2, MPZL2, CLU, GALNT17,
EEF1G, H1-6, KCNQ5, CDKN2B, HLA-DPA1, DENND2D, KCNIP1, RPL41, KANSL1, AFTPH, EHBP1, TNPO2, FRS2, LSM3, POLR2L, WNT16, FPR2, GPSM3, RANBP10, MPDU1, CABLES2, E4F1, CD3E, RASA2, CPED1,
ZGPAT, DPYD, HOXC5, COL15A1, DNAH5, CTF1, RNF166, FHL3, PDHX, COL4A2, FAM184B, APOC2, SMYD2, NOL6, SPINK9, ZNF184, NUPR1, PSKH1, MPIG6B, SYN3, CIPC, NUP42, LARGE1, ID4, TXNDC5,
PEAK1, SF3A2, PCGF2, AHNAK, MRPS18B, CLEC3A, ZNF311, CSNK2A2, UQCC3, CAMKMT, AFAP1L1, PSTPIP1, HSPA1L, AEBP2, PDE4D, AQP7, SH3TC2, WNK1, APOL4, FAM168A, RAB4B, ZMAT5, SESN1, MMP24, DMRTA1,
MYH9, RNF39, TCF19, TMCO5A, TMEM210, H4C5, AKAP6, CYREN, PPA2, H4C6, NFX1, TRIR, GOPC, TSHZ3, TMEM203, CSKMT, LY6G5C, H4C2, NDOR1, CFLAR, EFR3B, EEFSEC, SPATS2L, CHRM2, PIEZO1,
MAN2B1, GNG14, H3C11, TMPRSS4, DENND6A, TMEM244, PPARGC1A, AFF3, CDON, H2BC6, SCARA5, RARB, CFB, SCN4B, GPBP1L1, NEU1, DNAH11, USB1, HBA1, CADPS2, NMBR, TMEM267, ERI1, SLC34A3, OTUD7B,
SMUG1, PRRG4, ANKMY2, FNDC3B, GAB2, GNA12, NR2E3, HOXC4, CRHR1, TLK2, MLPH, H4C13, PITPNM2, ELMOD3, IGFBP1, RAPGEF4, DMRT2, RBBP5, NFKBIL1, MEST, DDAH2, ANXA3, H2AC12, LY6G6C, SEPTIN2,
RPS6KL1, INPP5J, HDAC4, CLIC5, COPS8, KIF1B, DPP7, C6orf136, TNS1, AK5, FLOT1, SERTAD2, H2AC7, ATOH7, RBM18, CTXN3, SLC17A3, ZNF490, RPS21, ZNF479, SNRNP25, NDST2, TSBP1, SLC44A4, SMCR8,
BOC, LTA, MMP15, THSD4, HOXC12, GLRX, CDK6, CHGA, REP15, XBP1, VTA1, TUBB, C2, GMPPA, SIX3, HOXC8, LTB, FAM167A, RRM2B, PABPC4, MAML2, ZAR1L, SLC6A18, GET3, DUSP22,
H4C15, RMDN3, ESRRG, BPTF, SMIM23, CHRNB1, FOXP4, TERT, DST, C15orf40, CCDC195, ANKS6, EGLN3, PROCR, GRM8, FLII, BMP6, TGFB2, CCL28, SP8, CEP72, H3C7, SULT1A2, FAM171A1, CARMIL2,
ZNF74, SLBP, OR12D2, CACNA2D3, FRY, BTN3A2, C5orf52, LHX6, IFT54, PLEKHG6, MTMR3, TSLIG3A, SFRP2, RAD51B, SGF29, DKK3, LLGL2, SFTPD, GJE1, FBXO16, CTRL, TMEM116, KLHL7, CEP41, IQCE,
SLC14A2, SETBP1, VAMP1, RTEL1, DES, SH3GL2, P2RY2, RRP15, CROCC, CHRM3, INPP5F, ADGRG6, USP33, RBBP8NL, SH3GL3, ZSCAN26, EDEM2, KCNS3, MFHAS1, TACC3, HLA-G, PTK2B, C6orf47, BTN2A2, SLC5A3,
TSNAXIP1, PSMB8, SLC35G5, EIF3E, EIF6, LLGL1, NT5C1A, WNT5A, MLLT6, PAN3, AZGP1, EXOC3, CAMK2G, UBAC2, AFF4, HSD3B7, EHMT2, TAF6, ADAM33, ZBTB4, SEMA6D, TIGD2, SDHB, ATAT1, TPRN,
UQCR10, H2AZ2, FOXP2, GALNS, RASSF10, ILF3, TOP2B, AMZ1, HS3ST3A1, HACD2, FTMT, NPNT, MTCL1, RNF185, MORN5, APOL2, SPEG, CHST5, RAF1, KIF3B, POLR2A, FUBP1, TNFSF12, IL33, CHD1,
CGA, AIF1, H2BC21, MPHOSPH9, H2AC14, COQ8B, ZNF318, ESCO2, ERCC6L2, HERC1, HLA-DRB1, SEMA6A, STN1, AQP3, CSNK2B, ANXA6, NIN, VWC2, HDGFL3, KLF11, H3C14, ROS1, INF2, TUT1, SLITRK3,
CERS6, DRAM2, DNMT3A, PRDX1, PPT2, CYP8B1, KPNA3, HOXC10, STPG3, SIX2, TAMM41, BAG3, BCHE, UBE4B, SHE, KNSTRN, SNRPD2, LRMDA, HBM, HLA-DQA2, TRIM10, APOE, TJAP1, CCDC7, HIVEP2,
CYP2A7, NR1H4, NUTF2, RREB1, ARL17A, PTCH1, CHCHD1, PCM1, DLC1, ANO7, H4C7, ASIC4, SAPCD1, ECI1, PIDD1, JCAD, CCDC91, MUC6, WDR83, DHX15, LRRC37A2, PITPNB, ATRN, PAIP1, ITGA2,
MICAL3, MUC22, CFAP20, BCAR1, INTS5, CARMIL1, H4C11, NKAPL, NCR3, PAMR1, LRFN2, AKAP13, RHBDF1, ZCCHC10, TCF7L2, KLHL22, BLK, SH2D4B, CTU2, GRIN1, SMAD3, TMEM229A, DISP2, CCDC38, NIPAL4,
MORF4L1, MCM7, AGBL3, ZNF791, AMDHD1, MN1, NOVA1, ADM, PLEKHJ1, CALML3, KLHL21, PAPPA, HSCB, GRHL1, RAD23B, INTS12, PADI2, HFE, GP1BB, SH3PXD2A, ATG7, UBE2Q1, PBX2, H2BC11, ITPK1,
HLA-DOA, EDC4, TNXB, ZDHHC22, TRIO, ITPKC, LAMTOR4, C16orf86, CRIM1, ASAP2, PRG4, NRP2, NR4A1, SLC24A4, ABT1, MCM3, AKT1, NTM, MAIP1, ZBTB12, HOXC11, ANKRD13B, IRF1, PSMA4, DPP6,
TTC23, H2AC1, PDS5B, CCDC192, MMACHC, H2AC20, CNPY4, NHLRC1, H2AC13, SPTBN4, MTAP, ERC2, PSORS1C1, GPR37, RAD52, ZKSCAN4, EFHC1, SHH, PID1, LCAT, POFUT4, ZNF662, RPAP1, HTR1E, AKR1A1,
TICAM1, ARMC2, TENM4, TBX3, TMED1, NRF1, SPRY4, IL27, FBXO46, NELFB, TIMP3, SLC30A1, LY6G6F, ARHGEF38, SULF1, APOM, RAB5B, ITSN1, CNTN2, TTYH3, GSTCD, GFOD2, OR10C1, PSMB9, TESK2,
SLC17A4, LOX, MIEF2, SNRPA1, SHISA4, ASAH1, THRA, SLC22A4, COPS6, H2AC16, STH, ABCB1, PTPN14, H1-4, DOCK9, TMEM9B, AZIN2, CASP10, RPGRIP1L, ZNF165, GPR150, SMKR1, TP63, CCDC32, STX4,
LUC7L, QPCTL, RNF224, SPDYE3, CASC3, LENG8, TEKT5, LCP2, ZC3H10, GALNT12, IGFBP2, EGFL8, GNAI1, CHRNA3, FOXA3, SP4, DSTYK, TDRD10, SELENOS, CTRB1, PRSS37, CPA4, NBEA, GPX5, PPP1R10,
ACVR1B, MARCHF10, LGMN, SULT1A1, MSL1, MED24, AGER, SLK, PHGR1, DTHD1, ZSCAN23, DMPK, MKLN1, RALY, ITPKA, BRD2, DUS2, SSNA1, CASKIN2, H1-1, CD27, ANGPTL1, NOTCH4, RETSAT, PDE6A,
HLA-C, DPEP2, TASP1, CTSH, DSCC1, NRIP3, STMN3, NCAPG, OR2W1, BAZ1A, ARHGEF28, SHB, ZSCAN16, PXYLP1, MYL6, ADAR, CD68, AP4M1, PRXL2A, DGKG, ZNF391, PDZD2, UNC5CL, PPP1R9A, BTN3A1,
ASTN2, ASIP, C1orf185, CLEC5A, PPP1R18, ZBED11, MRM2, DNAJB4, ZNF3, C1QTNF7, SOX30, ADAMTSL1, HCK, H4C8, RALGPS2, DMRT1, PHF13, TUBB4B, RELT, ACTR3B, C6orf15, CYS1, MICAL2, MAML3, B3GAT3,
SHANK2, NSF, DHX16, OTX1, PPIA, USP35, LSM2, RUNX2, TM6SF1, SVIL, NRN1L, ABHD16A, TSEN54, DCBLD1, ACP6, NRG1, RERG, LMOD1, SCN2B, TM9SF4, SDC2, P2RY6, CDC42EP5, FAM227B, IL6R,
SHBG, MYL6B, CRABP1, H2BC4, ZBTB46, STX1B, TOMM40, COMMD10, UPK1B, MPZL3, ATXN3, ASB1, PSMA6, H4C14, MAP4K5, SACK1C, MTHFSD, TNFRSF6B, PELO, CAPZA3, EML3, CDT1, SEC22A, TAS1R1, TAS2R38,
SIGLEC1, NECTIN2, MINDY3, FOXL1, NFKBIA, TOLLIP, RPS26, HTR4, TRAPPC2L, H2BC7, SLC1A2, PABPN1L, C5orf47, RSPO3, H1-3, CSF3, RESP18, H3C4, AREG, TAP2, HTR1A, PHC2, WDR91, SYMPK, MGAM,
TSPAN4, CAPZB, TRIM38, GPNMB, ACAD10, TPPP, HBQ1, HLA-DRB5, LNX1, PPP1R7, RUNDC3B, FBXW9, RNF208, AP3D1, ACTRT3, TSEN2, LTBP1, ARHGEF16, FEM1A, DCAF16, SELENOM, C17orf58, SPPL2C, TMEM63C, AUTS2,
H2BC13, GM2A, SCYL2, SEC24C, DOT1L, HLA-DQB2, TIPE1, NR2C1, DMRT3, H2BC8, POLR3K, LRRN1, TMEM270, MAP3K20, KLHL42, USH2A, ATP8B4, MRRF, FLACC1, TMEM108, TGM4, CEND1, RASGRF1, FGF20, NCR2,
H2BC1, ZBTB42, SLC25A40, DPEP3, SECISBP2L, FBXO38, KIF15, OR2H1, CD3D, LEKR1, NDUFA8, H3C12, PPP1R11, IL36R, LY86, CASP8, PPP1R3B, AGPAT1, UBXN1, DOCK10, HIGD1A, SLC36A3, COX7A2L, BCL9, BCL2L11,
PVRIG, ATP11A, AMPD3, BCAM, MIPEP, CCDC163, ATF6B, BCAS3, SRPRA, SLC17A2, RASGRP3, LTK, PA2G4, BTBD1, APIP, ITGB8, MAN1B1, UTP11, LILRA4, DPH1, MYPN, FANCC, BAHD1, PSMB10, PCYOX1L,
YLPM1, LST1, C19orf38, CHIA, ZKSCAN1, IGFBP3, RTF1, TIAL1, LMX1B, PBK, CAMKK1, WDR36, BRSK2, CD3G, H2BC5, LIMK1, TRIM31, GIPC2, MGAT5B, H2BC17, PSORS1C2, ITGA1, HHIP, OVCA2, CDCA7L,
DNAJB8, CRBN, REV1, WHR1, LBHD1, PPFIBP1, ZSCAN9, H4C12, VTI1A, CNTN5, MFAP2, PEAK3, ZNF322, RIN3, NCALD, EXOC2, OR5V1, NTN4, TTYH1, CORO6, SEC14L1, FAM184A, FAM13A, SHKBP1, TMEM81,
JSRP1, INAFM2, SNRPA, BCL7C, ITGA8, DNER, SPRED2, MGA, TMEM140, DMWD, TNFSF13, ABLIM2, POT1, HLA-DPB1, NUDT5, MCF2L, H3C1, HSPA12B, WDR83OS, THAP3, H4C9, MIGA1, SLC36A2, SLC25A22, SEPTIN5,
ZDHHC2, IREB2, TSLP, EXTL3, ZBTB43, HOXC6, SAT2, SETD1A, MAD1L1, RPUSD2, NUMBL, SLC35G6, DDX52, MIA, COL11A2, PDE1C, MAB21L1, TSPAN3, SMARCC2, ABLIM3, CENPT, SERP2, NPIPB8, KLF12, ACKR2,
HLA-B, COL14A1, HOXC9, RBFOX3, ADSS1, DNM2, CACNA1D, SCGN, PLAU, HMGA2, EML4, MAPKAPK5, NPAS3, ARSK, BNC2, OR12D3, GLIS3, CFAP44, USP3, N4BP2L2, MEGF6, ZKSCAN8, SSR1, OR11A1, KCNMB1,
BACH2, PLAGL2, ZSCAN21, ZNF474, NDUFB1, IKZF4, ZSWIM8, RASGEF1C, MUC20, SNAI3, CLIC4, COX10, ARAP2, TNFRSF1A, LETM1, TGOLN2, HSPA1A, TMEM42, BTC, GRPEL2, YEATS4, RFX6, CHRNA2, AVL9, TASOR2,
CRACR2B, ZSCAN31, RHOT1, CYSRT1, MTF1, CCDC17, JAML, EFCAB5

Gene set: LUNG DISEASE
